# GO0031593 polyubiquitin binding

Organism: Mus musculus
Source: miEAA, miRWalk GO mature

microRNAs (7):
- mmu-let-7b-5p
- mmu-miR-19b-3p
- mmu-miR-297a-5p
- mmu-miR-301b-3p
- mmu-miR-324-3p
- mmu-miR-362-5p
- mmu-miR-758-3p
